RBM45 (Homo sapiens): relations recorded in curated interaction databases

RBM45 interacts with ACTB (IntAct/BioGRID) [PMID 26979993]; ACTC1 (IntAct/BioGRID) [PMID 26979993]; AFG3L2 (IntAct/BioGRID) [PMID 26496610]; ALX1 (IntAct/BioGRID) [PMID 32296183]; ATF1 (BioGRID) [PMID 26979993]; ATP5MF (BioGRID) [PMID 26496610]; BRCA1 (IntAct/BioGRID) [PMID 29656893]; CAND1 (IntAct/BioGRID) [PMID 21145461]; CBX1 (IntAct/BioGRID) [PMID 26496610]; CCAR2 (IntAct/BioGRID) [PMID 26979993]; CDC5L (IntAct/BioGRID) [PMID 20467437, 26979993]; CDK8 (IntAct/BioGRID) [PMID 26496610]; CDKN2AIP (BioGRID) [PMID 33961781]; CSE1L (IntAct/BioGRID) [PMID 26979993]; CTNNBL1 (IntAct/BioGRID) [PMID 26496610]; CUL3 (IntAct/BioGRID) [PMID 21145461, 25939382]; DDX17 (IntAct/BioGRID) [PMID 26979993]; DDX39B (IntAct/BioGRID) [PMID 26979993]; DDX3Y (IntAct/BioGRID) [PMID 26979993]; DDX5 (IntAct/BioGRID) [PMID 26979993]; DEF6 (IntAct/BioGRID) [PMID 26186194, 28514442, 33961781]; DHX15 (IntAct/BioGRID) [PMID 26979993]; DHX30 (IntAct/BioGRID) [PMID 26979993]; DHX9 (IntAct/BioGRID) [PMID 26979993]; DIS3 (IntAct/BioGRID) [PMID 26979993].
RBM45 interacts with DKK1 (IntAct/BioGRID) [PMID 26186194, 28514442, 33961781]; DNAJC25 (BioGRID) [PMID 33961781]; DOT1L (IntAct/BioGRID) [PMID 26496610]; ECT2 (IntAct/BioGRID) [PMID 26496610]; EEF1A1 (IntAct/BioGRID) [PMID 26979993]; EEF2 (IntAct/BioGRID) [PMID 26979993]; EFTUD2 (IntAct/BioGRID) [PMID 26979993]; EIF4A1 (IntAct/BioGRID) [PMID 26979993]; EIF4A3 (IntAct/BioGRID) [PMID 26979993]; EIF5A (IntAct/BioGRID) [PMID 26979993]; ELAVL1 (IntAct/BioGRID) [PMID 26979993]; ELAVL2 (IntAct/BioGRID) [PMID 28514442, 33961781]; ERH (IntAct/BioGRID) [PMID 26979993]; ESR2 (BioGRID) [PMID 29509190]; EWSR1 (BioGRID) [PMID 29884807]; FAM120A (IntAct/BioGRID) [PMID 26979993, 33961781]; FANCL (IntAct/BioGRID) [PMID 25416956]; FASN (IntAct/BioGRID) [PMID 26979993]; FNDC3A (IntAct/BioGRID) [PMID 26496610]; FOXRED2 (IntAct/BioGRID) [PMID 28514442, 33961781]; FUS (IntAct/BioGRID) [PMID 26979993]; FXR1 (IntAct/BioGRID) [PMID 21653829]; FXR2 (IntAct/BioGRID) [PMID 21653829]; G3BP1 (IntAct/BioGRID) [PMID 26979993]; GTF2I (IntAct/BioGRID) [PMID 26979993].
RBM45 interacts with H2AC4 (IntAct/BioGRID) [PMID 26979993]; H2AC8 (IntAct/BioGRID) [PMID 26979993]; H2BC12 (IntAct/BioGRID) [PMID 26979993]; H4C1 (IntAct/BioGRID) [PMID 26979993]; H4C11 (IntAct/BioGRID) [PMID 26979993]; H4C12 (IntAct/BioGRID) [PMID 26979993]; H4C13 (IntAct/BioGRID) [PMID 26979993]; H4C14 (IntAct/BioGRID) [PMID 26979993]; H4C15 (IntAct/BioGRID) [PMID 26979993]; H4C16 (IntAct/BioGRID) [PMID 26979993]; H4C2 (IntAct/BioGRID) [PMID 26979993]; H4C3 (IntAct/BioGRID) [PMID 26979993]; H4C4 (IntAct/BioGRID) [PMID 26979993]; H4C5 (IntAct/BioGRID) [PMID 26979993]; H4C6 (IntAct/BioGRID) [PMID 26979993]; H4C8 (IntAct/BioGRID) [PMID 26979993]; H4C9 (IntAct/BioGRID) [PMID 26979993]; HMGB1 (IntAct/BioGRID) [PMID 26979993]; HNRNPA0 (IntAct/BioGRID) [PMID 26979993]; HNRNPA1 (IntAct/BioGRID) [PMID 26979993]; HNRNPA2B1 (IntAct/BioGRID) [PMID 26979993]; HNRNPA3 (IntAct/BioGRID) [PMID 26979993]; HNRNPAB (IntAct/BioGRID) [PMID 26979993]; HNRNPC (IntAct/BioGRID) [PMID 26979993, 33961781]; HNRNPCL2 (BioGRID) [PMID 33961781].
RBM45 interacts with HNRNPD (IntAct/BioGRID) [PMID 26979993]; HNRNPDL (IntAct/BioGRID) [PMID 26979993]; HNRNPF (IntAct/BioGRID) [PMID 26979993]; HNRNPH1 (IntAct/BioGRID) [PMID 26979993]; HNRNPH3 (IntAct/BioGRID) [PMID 26979993]; HNRNPK (IntAct/BioGRID) [PMID 26979993]; HNRNPL (IntAct/BioGRID) [PMID 26979993]; HNRNPM (IntAct/BioGRID) [PMID 26979993]; HNRNPR (IntAct/BioGRID) [PMID 26979993]; HNRNPU (IntAct/BioGRID) [PMID 26979993, 33961781]; HNRNPUL1 (IntAct/BioGRID) [PMID 26979993]; HNRNPUL2 (IntAct/BioGRID) [PMID 26979993, 33961781]; HSP90AB1 (IntAct/BioGRID) [PMID 26979993]; HSPA1A (IntAct/BioGRID) [PMID 26979993]; HSPA1B (IntAct/BioGRID) [PMID 26979993]; HSPA7 (BioGRID) [PMID 26979993]; HSPD1 (IntAct/BioGRID) [PMID 26979993]; IGF2BP1 (IntAct/BioGRID) [PMID 26979993]; IGF2BP2 (IntAct/BioGRID) [PMID 26979993]; IGF2BP3 (IntAct/BioGRID) [PMID 26979993]; ILF2 (IntAct/BioGRID) [PMID 26979993]; ILF3 (IntAct/BioGRID) [PMID 26979993]; IRF2BP2 (IntAct/BioGRID) [PMID 26979993]; JPH3 (IntAct) [PMID 32814053]; KEAP1 (IntAct/BioGRID) [PMID 19615732, 25939382].
RBM45 interacts with KHSRP (IntAct/BioGRID) [PMID 26979993]; KIAA2013 (IntAct/BioGRID) [PMID 26496610]; KIF11 (IntAct/BioGRID) [PMID 26496610]; KIF22 (IntAct/BioGRID) [PMID 26496610]; KLHL8 (BioGRID) [PMID 33961781]; KMT2D (IntAct/BioGRID) [PMID 26496610]; KPNA1 (IntAct/BioGRID) [PMID 26979993, 33961781]; KPNA5 (BioGRID) [PMID 33961781]; KPNB1 (IntAct/BioGRID) [PMID 26979993]; KRT16 (BioGRID) [PMID 26979993]; KRT2 (BioGRID) [PMID 26979993]; KRT5 (BioGRID) [PMID 26979993]; LARP1 (IntAct/BioGRID) [PMID 26979993]; LIN28A (IntAct) [PMID 34816099]; LRP5 (BioGRID) [PMID 33961781]; LRPPRC (IntAct/BioGRID) [PMID 26979993]; MAP7 (BioGRID) [PMID 33961781]; MATR3 (IntAct/BioGRID) [PMID 26979993]; MCM3 (IntAct/BioGRID) [PMID 26979993]; MEMO1 (IntAct/BioGRID) [PMID 25416956]; MIF (IntAct/BioGRID) [PMID 26979993]; MIR15B (BioGRID) [PMID 28431233]; MIR200A (BioGRID) [PMID 28431233]; MIR205 (BioGRID) [PMID 28431233]; MIR25 (BioGRID) [PMID 28431233].
RBM45 interacts with MIR29A (BioGRID) [PMID 28431233]; MIR34B (BioGRID) [PMID 28431233]; MRPL2 (BioGRID) [PMID 33961781]; MRPS35 (IntAct/BioGRID) [PMID 26979993]; MSH2 (IntAct/BioGRID) [PMID 26979993]; NCL (IntAct/BioGRID) [PMID 26979993]; NFE2L2 (BioGRID) [PMID 25939382]; NONO (IntAct/BioGRID) [PMID 26979993]; NPM1 (IntAct/BioGRID) [PMID 26979993]; NTAQ1 (IntAct/BioGRID) [PMID 32296183]; NUP42 (BioGRID) [PMID 33961781]; OGT (BioGRID) [PMID 32994395]; PABPC1 (IntAct/BioGRID) [PMID 26496610, 26979993]; PABPC4 (IntAct/BioGRID) [PMID 26979993]; PABPC5 (BioGRID) [PMID 33961781]; PABPN1 (IntAct/BioGRID) [PMID 26979993]; PABPN1L (BioGRID) [PMID 33961781]; PAIP1 (IntAct/BioGRID) [PMID 26979993, 33961781]; PARP1 (IntAct/BioGRID) [PMID 26979993]; PCBP1 (IntAct/BioGRID) [PMID 26979993]; PCBP2 (IntAct/BioGRID) [PMID 26979993]; PHB2 (IntAct/BioGRID) [PMID 26979993]; PLEKHA4 (BioGRID) [PMID 31091453]; POLR2D (BioGRID) [PMID 33961781]; POLR2I (BioGRID) [PMID 33961781].
RBM45 interacts with PPM1B (IntAct/BioGRID) [PMID 26979993]; PPM1G (IntAct/BioGRID) [PMID 26496610]; PRMT1 (IntAct/BioGRID) [PMID 26979993]; PRR3 (BioGRID) [PMID 33961781]; PSG8 (IntAct/BioGRID) [PMID 28514442, 33961781]; PTBP1 (IntAct/BioGRID) [PMID 26979993]; PTBP3 (BioGRID) [PMID 33961781]; PUM2 (IntAct/BioGRID) [PMID 26496610]; QKI (IntAct/BioGRID) [PMID 26979993]; RAF1 (BioGRID) [PMID 36244648]; RALY (IntAct/BioGRID) [PMID 26979993]; RARA (BioGRID) [PMID 26979993]; RAVER1 (IntAct/BioGRID) [PMID 26979993]; RBBP7 (IntAct/BioGRID) [PMID 26979993]; RBM14 (IntAct/BioGRID) [PMID 26979993]; RBM39 (IntAct/BioGRID) [PMID 26979993]; RBM42 (IntAct/BioGRID) [PMID 28514442]; RBM47 (BioGRID) [PMID 33961781]; RBM4B (IntAct/BioGRID) [PMID 26979993]; RBMS2 (BioGRID) [PMID 33961781]; RBMX (IntAct/BioGRID) [PMID 26186194, 26979993, 28514442, 33961781]; RPA2 (IntAct/BioGRID) [PMID 26979993]; RPL11 (IntAct/BioGRID) [PMID 26979993]; RPL13 (IntAct/BioGRID) [PMID 26979993]; RPL8 (IntAct/BioGRID) [PMID 26979993].
RBM45 interacts with RPLP0 (IntAct/BioGRID) [PMID 26979993]; RPLP1 (IntAct/BioGRID) [PMID 26979993]; RPLP2 (IntAct/BioGRID) [PMID 26979993]; RPS10 (IntAct/BioGRID) [PMID 26979993]; RPS13 (IntAct/BioGRID) [PMID 26979993]; RPS14 (IntAct/BioGRID) [PMID 26979993]; RPS16 (IntAct/BioGRID) [PMID 26979993]; RPS18 (IntAct/BioGRID) [PMID 26979993]; RPS19 (IntAct/BioGRID) [PMID 26979993]; RPS20 (IntAct/BioGRID) [PMID 26979993]; RPS25 (IntAct/BioGRID) [PMID 26979993]; RPS27A (IntAct) [PMID 26979993]; RPS3 (IntAct/BioGRID) [PMID 26979993]; RPS4X (IntAct/BioGRID) [PMID 26979993]; RPS5 (IntAct/BioGRID) [PMID 26979993]; RPS7 (IntAct/BioGRID) [PMID 26979993]; RPUSD4 (IntAct/BioGRID) [PMID 26496610]; SFPQ (IntAct/BioGRID) [PMID 26979993]; SLC25A5 (IntAct/BioGRID) [PMID 26979993]; SNRNP200 (IntAct/BioGRID) [PMID 26979993]; SNRPD1 (IntAct/BioGRID) [PMID 26979993]; SNRPD2 (IntAct/BioGRID) [PMID 26979993]; SNRPD3 (IntAct/BioGRID) [PMID 26979993]; SNW1 (IntAct/BioGRID) [PMID 20467437]; SQSTM1 (BioGRID) [PMID 25939382].
RBM45 interacts with SRRT (IntAct/BioGRID) [PMID 26979993]; SRSF3 (IntAct/BioGRID) [PMID 26979993]; SRSF7 (BioGRID) [PMID 33961781]; SSBP1 (IntAct/BioGRID) [PMID 26979993]; STING1 (IntAct) [PMID 29251827]; SYNCRIP (IntAct/BioGRID) [PMID 26979993]; TANC2 (BioGRID) [PMID 33961781]; TARDBP (IntAct/BioGRID) [PMID 24825905, 26979993]; THRAP3 (IntAct/BioGRID) [PMID 26979993]; TMEM176B (BioGRID) [PMID 33961781]; TNPO2 (IntAct/BioGRID) [PMID 32296183]; TRAF1 (IntAct/BioGRID) [PMID 25416956, 32296183]; TRIM28 (IntAct/BioGRID) [PMID 26979993]; TUBA1B (IntAct/BioGRID) [PMID 26979993]; TUBB (IntAct/BioGRID) [PMID 26979993]; TXN2 (IntAct/BioGRID) [PMID 25416956, 32296183]; U2SURP (IntAct/BioGRID) [PMID 26979993]; UBA52 (IntAct) [PMID 26979993]; UBB (IntAct) [PMID 26979993]; UBC (IntAct/BioGRID) [PMID 26496610, 26979993]; USP21 (IntAct/BioGRID) [PMID 19615732]; USP7 (IntAct/BioGRID) [PMID 26979993]; USP9X (IntAct/BioGRID) [PMID 26979993]; WBP4 (IntAct/BioGRID) [PMID 28514442, 33961781]; XPO5 (IntAct/BioGRID) [PMID 26979993].
RBM45 interacts with XRCC6 (IntAct/BioGRID) [PMID 26979993]; YBX1 (IntAct/BioGRID) [PMID 26979993]; ZC3H11A (BioGRID) [PMID 33961781]; ZC3H4 (IntAct/BioGRID) [PMID 26979993]; ZFC3H1 (IntAct/BioGRID) [PMID 28514442, 33961781].